Structure: foregut diverticulum
Species: Mus musculus
Database: Alliance of Genome Resources curated wild-type expression
Identifier: EMAPA:16248
Parent terms: part of gut
Child terms with annotated genes: foregut diverticulum mesenchyme (6); foregut diverticulum endoderm (74); foregut gland primordium (2245)
Aspect: anatomical structure
Further genes annotated only to more specific terms: 2224

Genes expressed here (111):
- Bmp4 (bone morphogenetic protein 4): (TS13, RNA in situ) PMID:7657163; (TS12, RNA in situ) PMID:19393343
- Frzb (frizzled-related protein): (TS13, RNA in situ) PMID:9118218
- Popdc2 (popeye domain containing 2): (TS13, knock-in reporter) PMID:18189275
- Ctf1 (cardiotrophin 1): (TS13, immunohistochemistry) PMID:8625793
- Dkk1 (dickkopf WNT signaling pathway inhibitor 1): (TS13, RNA in situ) PMID:20484817; (TS13, RNA in situ) PMID:17481602; 1 more
- Fgfr1 (fibroblast growth factor receptor 1): (TS12, RNA in situ) PMID:25302779
- Gata6 (GATA binding protein 6): (TS13, knock-in reporter) PMID:9895320
- Rarb (retinoic acid receptor, beta): (TS13, RNA in situ) PMID:9097025
- Hoxb1 (homeobox B1): (TS13, RNA in situ) PMID:9463349; (TS13, RNA in situ) PMID:9671595; 2 more
- Afp (alpha fetoprotein): (TS13, RNA in situ) PMID:18448090
- Pappa (pregnancy-associated plasma protein A): (TS13, RNA in situ) PMID:14973274
- Ankrd17 (ankyrin repeat domain 17): (TS13, knock-in reporter) PMID:11165478
- Rdh10 (retinol dehydrogenase 10 (all-trans)): (TS13, RNA in situ) PMID:17849458
- Smad2 (SMAD family member 2): (TS13, immunohistochemistry) PMID:12799085
- Hoxa1 (homeobox A1): (TS13, RNA in situ) PMID:1673098
- Cdh1 (cadherin 1): (TS12, immunohistochemistry) PMID:37191061
- Epor (erythropoietin receptor): (TS12, immunohistochemistry)
- Irx2 (Iroquois homeobox 2): (TS13, RNA in situ) PMID:11472847
- Tbx1 (T-box 1): (TS12, RNA in situ) PMID:19247433
- Irx1 (Iroquois homeobox 1): (TS13, RNA in situ) PMID:11472847; (TS13, RNA in situ) PMID:9486539
- Tmeff1 (transmembrane protein with EGF-like and two follistatin-like domains 1): (TS13, RNA in situ) PMID:11025219
- Gbx2 (gastrulation brain homeobox 2): (TS13, RNA in situ) PMID:14745958; (TS13, RNA in situ) PMID:8601031; 1 more
- Igf2 (insulin-like growth factor 2): (TS12, immunohistochemistry) PMID:1964408
- Ifitm3 (interferon induced transmembrane protein 3): (TS13, immunohistochemistry) PMID:23639725
- Dlg1 (discs large MAGUK scaffold protein 1): (TS13, knock-in reporter) PMID:11238884
- Fn1 (fibronectin 1): (TS13, RNA in situ) PMID:26845241
- Fgfr2 (fibroblast growth factor receptor 2): (TS12, RNA in situ) PMID:25302779; (TS12, RNA in situ) PMID:1667382
- Mapk3 (mitogen-activated protein kinase 3): (TS13, immunohistochemistry) PMID:12925581; (TS12, immunohistochemistry) PMID:25302779
- Shisa3 (shisa family member 3): (TS13, RNA in situ) PMID:17481602
- Nkx2-1 (NK2 homeobox 1): (TS13, immunohistochemistry) PMID:28501476; (TS13, RNA in situ) PMID:9214635; 1 more
- Cxcr4 (C-X-C motif chemokine receptor 4): (TS13, RNA in situ) PMID:10479460
- Isl1 (ISL1 transcription factor, LIM/homeodomain): (TS13, RT-PCR) PMID:18023262
- Tagln2 (transgelin 2): (TS12, RNA in situ) PMID:12049783
- Lhx1 (LIM homeobox protein 1): (TS12, knock-in reporter) PMID:26494787
- Limk1 (LIM domain kinase 1): (TS12, RNA in situ) PMID:8541208
- Spred2 (sprouty-related EVH1 domain containing 2): (TS13, RNA in situ) PMID:20882678
- Ptk7 (PTK7 protein tyrosine kinase 7): (TS13, RNA in situ) PMID:15019986
- Tlx1 (T cell leukemia, homeobox 1): (TS13, RNA in situ)
- Gcnt2 (glucosaminyl (N-acetyl) transferase 2): (TS12, immunohistochemistry) PMID:1964408
- Ism1 (isthmin 1, angiogenesis inhibitor): (TS13, RNA in situ) PMID:22008794; (TS12, RNA in situ) PMID:22008794
- Vegfa (vascular endothelial growth factor A): (TS13, RNA in situ) PMID:10395786; (TS12, knock-in reporter) PMID:10433823
- Atoh8 (atonal bHLH transcription factor 8): (TS13, RNA in situ) PMID:25578518
- Chst15 (carbohydrate sulfotransferase 15): (TS13, RNA in situ) PMID:17051481; (TS12, RNA in situ) PMID:17051481
- Myh10 (myosin, heavy polypeptide 10, non-muscle): (TS13, immunohistochemistry) PMID:9842715
- Klf5 (Kruppel-like transcription factor 5): (TS13, RNA in situ) PMID:17576135
- Map3k5 (mitogen-activated protein kinase kinase kinase 5): (TS13, RNA in situ) PMID:17602894
- Shisa5 (shisa family member 5): (TS12, RNA in situ) PMID:17481602
- Sst (somatostatin): (TS13, RT-PCR) PMID:1371010
- Hhex (hematopoietically expressed homeobox): (TS13, RNA in situ) PMID:9389666; (TS13, RNA in situ) PMID:20153842; 3 more
- Gsc (goosecoid homeobox): (TS12, knock-in reporter) PMID:17127040; (TS13, RNA in situ) PMID:9533949; 1 more
- Nkx2-5 (NK2 homeobox 5): (TS13, RNA in situ) PMID:16418214; (TS13, RNA in situ) PMID:14975726
- Zfp202 (zinc finger protein 202): (TS12, RNA in situ) PMID:18523156
- Bmp5 (bone morphogenetic protein 5): (TS13, RNA in situ) PMID:9187146
- Efhd2 (EF hand domain containing 2): (TS13, RNA in situ) PMID:18973680
- Gata4 (GATA binding protein 4): (TS13, RNA in situ) PMID:18448090
- Six2 (sine oculis-related homeobox 2): (TS13, immunohistochemistry) PMID:9551859
- Nkx2-3 (NK2 homeobox 3): (TS13, RNA in situ) PMID:12141427
- Jun (Jun proto-oncogene, AP-1 transcription factor subunit): (TS13, RNA in situ) PMID:12798298
- Emb (embigin): (TS13, RNA in situ) PMID:14613977
- Ephb2 (Eph receptor B2): (TS13, RNA in situ) PMID:7947319
- Rhox4b (reproductive homeobox 4B): (TS13, RNA in situ) PMID:14648851
- Sorl1 (sortilin-related receptor, LDLR class A repeats-containing): (TS13, RNA in situ) PMID:9510025
- Pax9 (paired box 9): (TS13, RNA in situ) PMID:7649395
- Shh (sonic hedgehog signaling molecule): (TS12, RNA in situ) PMID:9226442; (TS13, RNA in situ) PMID:9226455; 2 more
- Pdx1 (pancreatic and duodenal homeobox 1): (TS12, knock-in reporter) PMID:18924236; (TS13, RNA in situ) PMID:23951403
- Mapk1 (mitogen-activated protein kinase 1): (TS12, immunohistochemistry) PMID:25302779; (TS13, immunohistochemistry) PMID:12925581
- Wnt2b (wingless-type MMTV integration siteWNT): (TS12, RNA in situ) PMID:9545553
- Arhgef16 (Rho guanine nucleotide exchange factor 16): (TS13, RNA in situ) PMID:14613977
- Pyy (peptide YY): (TS13, RNA in situ) PMID:24449834; (TS13, RNA in situ) PMID:23824574; 2 more
- Fgfr4 (fibroblast growth factor receptor 4): (TS12, RNA in situ) PMID:25302779
- Sox2 (SRY (sex determining region Y)-box 2): (TS13, immunohistochemistry) PMID:26440894
- Foxa1 (forkhead box A1): (TS13, RNA in situ) PMID:8306889; (TS13, RNA in situ) PMID:8187630
- Tle5 (TLE family member 5, transcriptional modulator): (TS13, RNA in situ) PMID:8369224
- Ccn2 (cellular communication network factor 2): (TS13, RNA in situ) PMID:15376321
- Eppk1 (epiplakin 1): (TS13, immunohistochemistry) PMID:19382941
- Has2 (hyaluronan synthase 2): (TS13, RNA in situ) PMID:10930438
- Ptch1 (patched 1): (TS13, RNA in situ) PMID:8595881
- Rhou (ras homolog family member U): (TS13, RNA in situ) PMID:21903671; (TS12, RNA in situ) PMID:21903671
- Trh (thyrotropin releasing hormone): (TS12, RNA in situ) PMID:17849455
- Dusp6 (dual specificity phosphatase 6): (TS12, RNA in situ) PMID:12128234
- Pdgfa (platelet derived growth factor, alpha): (TS12, RNA in situ) PMID:1292572
- Cobl (cordon-bleu WH2 repeat): (TS13, knock-in reporter) PMID:7586755; (TS13, RNA in situ) PMID:7586755; 1 more
- Shisa2 (shisa family member 2): (TS12, RNA in situ) PMID:17481602
- Arid5b (AT-rich interaction domain 5B): (TS12, RNA in situ) PMID:11404092; (TS13, RNA in situ) PMID:11404092
- Zmiz1 (zinc finger, MIZ-type containing 1): (TS13, RNA in situ) PMID:18053775
- Gja1 (gap junction protein, alpha 1): (TS12, immunohistochemistry) PMID:1315676
- Myh9 (myosin, heavy polypeptide 9, non-muscle): (TS13, immunohistochemistry) PMID:9842715
- Tmed2 (transmembrane p24 trafficking protein 2): (TS13, RNA in situ) PMID:20178780
- Foxa2 (forkhead box A2): (TS13, RNA in situ) PMID:8187630; (TS13, RNA in situ) PMID:10079226; 7 more
- Nnat (neuronatin): (TS13, RNA in situ) PMID:14613977
- Ephb3 (Eph receptor B3): (TS13, RNA in situ) PMID:7947319
- Efna1 (ephrin A1): (TS13, RNA in situ) PMID:16466970
- Sox17 (SRY (sex determining region Y)-box 17): (TS12, RNA in situ) PMID:18523156; (TS13, RNA in situ) PMID:19896480; 1 more
- Neo1 (neogenin): (TS13, RNA in situ) PMID:9441666
- Nuak1 (NUAK family, SNF1-like kinase, 1): (TS13, RNA in situ) PMID:16715502; (TS13, knock-in reporter) PMID:16715502
- Itgb3 (integrin beta 3): (TS13, RNA in situ) PMID:12761858
- Gtf2ird1 (general transcription factor II I repeat domain-containing 1): (TS13, knock-in reporter) PMID:17239664; (TS13, immunohistochemistry) PMID:12971990
- Epo (erythropoietin): (TS12, immunohistochemistry)
- Bmp2 (bone morphogenetic protein 2): (TS12, RNA in situ) PMID:19393343; (TS13, RNA in situ) PMID:7657163
- Zmiz2 (zinc finger, MIZ-type containing 2): (TS13, RNA in situ) PMID:18053775
- Spint2 (serine protease inhibitor, Kunitz type 2): (TS12, knock-in reporter) PMID:19592578; (TS13, knock-in reporter) PMID:19592578
- Otx2 (orthodenticle homeobox 2): (TS13, RNA in situ) PMID:7607086
- Gldc (glycine decarboxylase): (TS14, RNA in situ) PMID:25736695
- Bmp7 (bone morphogenetic protein 7): (TS13, RNA in situ) PMID:9187146; (TS12, RNA in situ) PMID:19393343
- Irx3 (Iroquois related homeobox 3): (TS13, RNA in situ) PMID:9486539
- Igf2r (insulin-like growth factor 2 receptor): (TS12, immunohistochemistry) PMID:1964408
- Flrt3 (fibronectin leucine rich transmembrane protein 3): (TS13, knock-in reporter) PMID:18448090
- Reln (reelin): (TS13, RNA in situ) PMID:9337136
- Fgf8 (fibroblast growth factor 8): (TS12, RNA in situ) PMID:9895322; (TS13, RNA in situ) PMID:14651936
- Apela (apelin receptor early endogenous ligand): (TS13, RNA in situ) PMID:20153842; (TS12, RNA in situ) PMID:40920635; 1 more
- Nkx2-6 (NK2 homeobox 6): (TS12, RNA in situ) PMID:9545560
